Organism: Gallus gallus
Source: Gene Ontology annotations
Aspect: molecular function
Evidence codes: IEA electronic annotation

Genes annotated directly (2):
- CTNS (cystinosin, lysosomal cystine transporter): enables, IEA
- SLC11A2 (solute carrier family 11 member 2): enables, IEA

Further genes annotated to more specific terms (11):
A0A8V0ZSH6, SLC15A2, SLC15A4, SLC16A3, SLC25A22, SLC2A13, SLC45A1, SLC45A2, SLC45A3, SLC45A4, SLC46A1

GO term: solute:proton symporter activity
Enables the transfer of a solute or solutes from one side of a membrane to the other according to the reaction: solute(out) + H+(out) = solute(in) + H+(in).
Identifier: GO:0015295
Synonyms: solute:hydrogen symporter activity
Parent terms: is a proton transmembrane transporter activity; is a solute:monoatomic cation symporter activity
Child terms with annotated genes: amino acid:proton symporter activity (1); carbohydrate:proton symporter activity (4); myo-inositol:proton symporter activity (1); peptide:proton symporter activity (2); lactate:proton symporter activity (2); folic acid:proton symporter activity (1)
